microRNA set: channel activity (GO:0015267)
Species: Homo sapiens
Database: miEAA, GO Annotations indirect mature

microRNAs (189):
hsa-let-7a-5p, hsa-miR-1-3p, hsa-miR-101-3p, hsa-miR-103a-3p, hsa-miR-106b-5p, hsa-miR-10a-5p, hsa-miR-1182, hsa-miR-1207-5p, hsa-miR-122-5p, hsa-miR-1228-3p, hsa-miR-125a-5p, hsa-miR-125b-5p, hsa-miR-126-3p, hsa-miR-1264, hsa-miR-128-3p, hsa-miR-1284, hsa-miR-1303, hsa-miR-1304-3p, hsa-miR-133a-3p, hsa-miR-133b, hsa-miR-135a-5p, hsa-miR-136-5p, hsa-miR-139-5p, hsa-miR-141-3p, hsa-miR-143-3p,
hsa-miR-144-3p, hsa-miR-1469, hsa-miR-146a-5p, hsa-miR-148a-3p, hsa-miR-148b-3p, hsa-miR-148b-5p, hsa-miR-151a-3p, hsa-miR-153-3p, hsa-miR-15a-3p, hsa-miR-15a-5p, hsa-miR-15b-5p, hsa-miR-16-1-3p, hsa-miR-16-5p, hsa-miR-17-3p, hsa-miR-17-5p, hsa-miR-181a-5p, hsa-miR-181b-5p, hsa-miR-181c-5p, hsa-miR-181d-5p, hsa-miR-182-5p, hsa-miR-184, hsa-miR-185-5p, hsa-miR-186-5p, hsa-miR-18a-5p, hsa-miR-1909-3p,
hsa-miR-190b-5p, hsa-miR-1915-3p, hsa-miR-192-5p, hsa-miR-193a-3p, hsa-miR-193b-3p, hsa-miR-195-5p, hsa-miR-196b-5p, hsa-miR-200a-3p, hsa-miR-200b-3p, hsa-miR-200c-3p, hsa-miR-204-5p, hsa-miR-205-5p, hsa-miR-206, hsa-miR-20a-5p, hsa-miR-20b-5p, hsa-miR-21-5p, hsa-miR-211-3p, hsa-miR-211-5p, hsa-miR-214-3p, hsa-miR-215-5p, hsa-miR-224-5p, hsa-miR-23b-3p, hsa-miR-24-2-5p, hsa-miR-26a-1-3p, hsa-miR-26a-5p,
hsa-miR-26b-5p, hsa-miR-298, hsa-miR-29a-3p, hsa-miR-29b-3p, hsa-miR-29c-3p, hsa-miR-302b-3p, hsa-miR-30a-5p, hsa-miR-30b-5p, hsa-miR-30c-5p, hsa-miR-30d-5p, hsa-miR-3127-5p, hsa-miR-3149, hsa-miR-3153, hsa-miR-3184-3p, hsa-miR-32-5p, hsa-miR-320a-3p, hsa-miR-320b, hsa-miR-320c, hsa-miR-320d, hsa-miR-335-5p, hsa-miR-339-3p, hsa-miR-33b-5p, hsa-miR-34a-3p, hsa-miR-34a-5p, hsa-miR-34b-3p,
hsa-miR-34b-5p, hsa-miR-34c-5p, hsa-miR-365a-3p, hsa-miR-3663-5p, hsa-miR-3679-3p, hsa-miR-375-3p, hsa-miR-376c-3p, hsa-miR-4270, hsa-miR-429, hsa-miR-4293, hsa-miR-4423-5p, hsa-miR-4429, hsa-miR-4441, hsa-miR-4452, hsa-miR-448, hsa-miR-449a, hsa-miR-451a, hsa-miR-4524a-3p, hsa-miR-4524b-3p, hsa-miR-4701-5p, hsa-miR-4735-5p, hsa-miR-4736, hsa-miR-4763-3p, hsa-miR-4773, hsa-miR-4775,
hsa-miR-4781-3p, hsa-miR-4794, hsa-miR-494-3p, hsa-miR-495-3p, hsa-miR-497-5p, hsa-miR-5000-5p, hsa-miR-503-5p, hsa-miR-504-5p, hsa-miR-512-5p, hsa-miR-518a-5p, hsa-miR-5193, hsa-miR-519d-3p, hsa-miR-545-5p, hsa-miR-5682, hsa-miR-5688, hsa-miR-582-5p, hsa-miR-590-3p, hsa-miR-596, hsa-miR-6131, hsa-miR-615-3p, hsa-miR-630, hsa-miR-6501-5p, hsa-miR-6508-5p, hsa-miR-660-3p, hsa-miR-661,
hsa-miR-664a-5p, hsa-miR-6722-3p, hsa-miR-6733-5p, hsa-miR-6739-5p, hsa-miR-6747-3p, hsa-miR-6749-3p, hsa-miR-6754-5p, hsa-miR-6757-5p, hsa-miR-6765-3p, hsa-miR-6771-3p, hsa-miR-6778-3p, hsa-miR-6783-5p, hsa-miR-6791-3p, hsa-miR-6829-3p, hsa-miR-6836-3p, hsa-miR-6843-3p, hsa-miR-6848-3p, hsa-miR-6871-3p, hsa-miR-7-5p, hsa-miR-708-5p, hsa-miR-7150, hsa-miR-7153-3p, hsa-miR-7159-3p, hsa-miR-744-3p, hsa-miR-761,
hsa-miR-766-3p, hsa-miR-767-5p, hsa-miR-7702, hsa-miR-8065, hsa-miR-8067, hsa-miR-8080, hsa-miR-876-3p, hsa-miR-892b, hsa-miR-9-5p, hsa-miR-92a-3p, hsa-miR-92b-3p, hsa-miR-93-5p, hsa-miR-96-5p, hsa-miR-98-5p
